Cardiac-lineage stem cell, Peripheral blood
Homo sapiens, CellMarker 2.0

Papers: NFATc1+CD31+CD45- circulating multipotent stem cells derived from human endocardium and their therapeutic potential. Biomaterials 2019 (PMID 31865194)
Tissue: Peripheral blood
Condition: normal

Marker genes (1):
- GATA4 (GATA binding protein 4): experiment (PMID 31865194)
